# Leukomalacia periventricular

Organism: Rattus norvegicus
Source: miEAA, MNDR mature

microRNAs (74):
rno-miR-24-1-5p, rno-miR-376a-5p, rno-miR-323-3p, rno-miR-194-5p, rno-miR-150-5p, rno-miR-200b-3p, rno-miR-541-5p, rno-miR-193a-3p, rno-miR-34c-5p, rno-miR-675-5p, rno-miR-23b-3p, rno-miR-137-3p, rno-miR-451-5p, rno-miR-329-3p, rno-miR-17-5p, rno-miR-542-5p, rno-miR-337-3p, rno-miR-488-3p, rno-miR-500-3p, rno-miR-124-3p, rno-miR-433-3p, rno-miR-186-5p, rno-miR-410-3p, rno-miR-126a-3p, rno-miR-379-5p,
rno-miR-223-3p, rno-miR-138-5p, rno-miR-128-3p, rno-miR-92b-3p, rno-miR-503-5p, rno-miR-340-3p, rno-let-7d-3p, rno-miR-382-3p, rno-miR-296-5p, rno-miR-124-5p, rno-miR-449a-5p, rno-miR-218a-5p, rno-miR-210-3p, rno-miR-652-3p, rno-miR-29a-3p, rno-miR-100-5p, rno-miR-376a-3p, rno-miR-204-5p, rno-miR-129-5p, rno-miR-21-5p, rno-miR-411-5p, rno-miR-154-5p, rno-miR-143-3p, rno-miR-25-3p, rno-miR-382-5p,
rno-miR-136-3p, rno-miR-146b-5p, rno-miR-136-5p, rno-miR-187-3p, rno-miR-34b-5p, rno-miR-126a-5p, rno-miR-29b-3p, rno-miR-181c-5p, rno-miR-9a-5p, rno-miR-181b-5p, rno-miR-33-5p, rno-miR-214-3p, rno-miR-152-3p, rno-miR-141-3p, rno-miR-15b-5p, rno-miR-378a-5p, rno-miR-708-3p, rno-miR-374-5p, rno-miR-29c-3p, rno-miR-135a-5p, rno-miR-222-3p, rno-miR-192-5p, rno-miR-204-3p, rno-miR-181a-5p
